Organism: Mus musculus
Source: Gene Ontology annotations
Aspect: biological process
Evidence codes: IEA electronic annotation; IMP mutant phenotype; ISO sequence orthology

Genes annotated directly (3):
- Clec2i (C-type lectin domain family 2, member i): acts upstream of or within, IMP PMID:16143319
- Card9 (caspase recruitment domain family, member 9): acts upstream of or within, IMP PMID:16862125
- Il17f (interleukin 17F): involved in, IEA; ISO

Further genes annotated to more specific terms (65):
Il1a, Lag3, Pnp2, Il20rb, Tnfaip3, Nav3, Laptm5, Anxa1, Cd28, Homer3, Card11, Cd1d1, Homer2, Cd276, Ripk2, Nod2, Pde4b, Plcg2, Stat5a, Sftpd, Pnp, Fcer1g, Carmil2, Defb25, Il1b,
Sash3, Malt1, Glmn, Hdac7, Ezr, Cd34, Ccr2, Irf4, Foxp3, Runx1, Vsig4, Nr1h4, Cd83, Tbx21, Stat5b, Xcl1, Kat5, Ceacam1, Clec7a, Traf2, Prkcq, Abl2, Rps3, Sptbn1, Pde4d,
Havcr2, Vtcn1, Stoml2, Abl1, Tnfsf4, Gpr174, Map3k7, Prnp, Prkd2, Cd3e, Btnl2, Zfp36, Ptprc, Gata3, Traf6

GO term: regulation of interleukin-2 production
Any process that modulates the frequency, rate, or extent of interleukin-2 production.
Identifier: GO:0032663
Synonyms: regulation of IL-2 production
Parent terms: is a regulation of cytokine production
Regulates: regulates interleukin-2 production
Child terms with annotated genes: negative regulation of interleukin-2 production (26); positive regulation of interleukin-2 production (41)
